nuclear lamina
Xenopus laevis, Gene Ontology annotations

The fibrous, electron-dense layer lying on the nucleoplasmic side of the inner membrane of a cell nucleus, composed of lamin filaments. The polypeptides of the lamina are thought to be concerned in the dissolution of the nuclear envelope and its re-formation during mitosis. The lamina is composed of lamin A and lamin C filaments cross-linked into an orthogonal lattice, which is attached via lamin B to the inner nuclear membrane through interactions with a lamin B receptor, an IFAP, in the membrane.

Identifier: GO:0005652
Parent terms: is a cellular anatomical structure; part of nuclear envelope; part of nuclear periphery
Aspect: cellular component
Evidence codes: IDA direct assay; IEA electronic annotation

Genes annotated directly (3):
- lmnb2.L (lamin B2 L homeolog): is active in, IDA PMID:3762708 | located in, IEA
- lmnb1.S (lamin B1 S homeolog): is active in, IDA PMID:3762708 | located in, IEA
- lmna.L (lamin A/C L homeolog): is active in, IDA PMID:3762708 | located in, IEA

Genes annotated directly: located in, IEA (4):
lmnb1.L, lmnb2.S, lmnb3.L, lmnb3.S
